# Narrowing

Organism: Homo sapiens
Source: DisGeNET, all sources
Class: Anatomical Abnormality

Score below 0.1, mostly text-mined (8):
CRHR1, ESR1, FLNA, PPARG, TRBV20OR9-2, WIPF1, IQSEC2, TSPAN33

UMLS: C3854333
